Gene list: proteasome assembly (GO:0043248)
Species: Caenorhabditis elegans
Database: WormEnrichr library GO Biological Process AutoRIF Predicted zscore
Set type: genes predicted for the term from their co-expression with genes already linked to it

Genes (200):
inx-14 ztf-8 tbg-1 air-1 F31B9.3 usip-1 fem-3 pal-1 dnj-5 zyg-11 nse-1 cyy-1 K09E3.7 age-1 M01E5.3 picc-1 kin-4 ima-1 ekl-5 tsp-12 chtl-1 trcs-2 mex-5 C13G5.2 C50B6.3
nasp-2 let-92 C55B6.1 fbxa-170 alg-5 cdc-25.1 mes-1 ctnb-1 patr-1 pph-4.2 mtm-3 daf-18 bath-42 slfl-3 xpo-1 dvc-1 F11A10.5 sun-1 F55A11.4 spn-4 mig-32 bath-41 W06B4.1 hira-1 mbk-2
pos-1 meg-1 C49F5.6 cpna-3 nyn-2 Y119C1A.1 num-1 fbxa-206 cyb-2.2 meg-3 puf-6 rbbp-5 ythc-2 dut-1 tbp-1 aap-1 apr-1 M05D6.2 gon-14 pigc-1 T02E1.2 pdtf-1 tag-266 F18A1.7 F14H3.5
mrg-1 T09B9.1 brf-1 jmjd-2 rpn-7 C50E3.5 sur-6 F02E8.4 F26G5.1 F56C9.3 mip-2 kin-18 F30A10.3 Y24F12A.1 ifet-1 bath-30 npp-22 C42C1.8 supr-1 B0205.9 pgap-1 ZK829.9 F08F3.6 wdr-20 R05G9.3
ergo-1 prom-1 F41G3.6 ccm-3 T12G3.6 vps-39 mei-1 ehbp-1 F14H3.4 F55A12.5 mre-11 zen-4 ZC308.4 plk-1 C02F12.8 ufd-3 sur-2 gon-4 sup-17 pgm-3 tbx-36 oma-2 maco-1 zipt-11 F54D10.5
T10B11.8 Y50D4C.6 noca-1 D2030.8 F26A1.1 meg-2 ZK524.4 cyb-2.1 R09A8.2 wdr-4 gras-1 trcs-1 jhdm-1 mes-4 C05C10.5 F14D7.2 eco-1 nhr-20 tdpt-1 usp-46 F40G12.11 crml-1 unc-40 lex-1 wdr-83
zif-1 F23D12.2 C04B4.2 F48A11.4 eri-1 gex-5 Y42H9B.3 ztf-1 glp-1 F26F4.5 T26A5.6 Y106G6H.6 ints-7 C25A11.2 rtfo-1 pqn-51 pak-2 pigv-1 srgp-1 W02D7.5 otub-4 F46B6.5 F47D12.9 mina-1 F26G1.1
chn-1 rcor-1 sumv-1 hsr-9 mex-6 edc-3 pie-1 T11G6.5 ran-1 F55H2.7 fsn-1 cfp-1 gls-1 dom-3 lag-1 tbc-2 F10E9.3 lat-1 hrpk-2 gld-3 C06H2.7 ZC53.1 npp-10 fbxa-215 him-17
